cellular response to follicle-stimulating hormone stimulus
Homo sapiens, Gene Ontology annotations

Any process that results in a change in state or activity of a cell (in terms of movement, secretion, enzyme production, gene expression, etc.) as a result of a follicle-stimulating hormone stimulus.

Identifier: GO:0071372
Synonyms: cellular response to follicle stimulating hormone stimulus; cellular response to FSH stimulus
Parent terms: is a response to follicle-stimulating hormone; is a cellular response to gonadotropin stimulus
Aspect: biological process
Evidence codes: IDA direct assay; IEA electronic annotation; IMP mutant phenotype

Genes annotated directly (2):
- FSHR (follicle stimulating hormone receptor): involved in, IMP PMID:11847099
- NOTCH1 (notch receptor 1): involved in, IDA PMID:20613903

Genes annotated directly: involved in, IEA (8):
- EDN1 (endothelin 1)
- EDNRA (endothelin receptor type A)
- GATA1 (GATA binding protein 1)
- GCLC (glutamate-cysteine ligase catalytic subunit)
- GCLM (glutamate-cysteine ligase modifier subunit)
- INHBA (inhibin subunit beta A)
- POR (cytochrome p450 oxidoreductase)
- SCX (scleraxis bHLH transcription factor)
